MAP kinase kinase activity
Mus musculus, Gene Ontology annotations

Catalysis of the concomitant phosphorylation of threonine (T) and tyrosine (Y) residues in a T-X-Y motif in the activation loop of a MAP kinase (MAPK) substrate.

Identifier: GO:0004708
Synonyms: ERK activator kinase activity; MAPK activator activity; MAPKK activity
Parent terms: is a protein serine/threonine/tyrosine kinase activity
Child terms with annotated genes: JUN kinase kinase activity (2)
Aspect: molecular function
Evidence codes: EXP inferred from experiment; IBA biological aspect of ancestor; IDA direct assay; IEA electronic annotation; IMP mutant phenotype; ISO sequence orthology; ISS sequence or structural similarity; TAS traceable author statement

Genes annotated directly (13):
- Braf (B-Raf proto-oncogene, serine/threonine kinase): enables, IEA; ISO
- Map2k1 (mitogen-activated protein kinase kinase 1): enables, IMP PMID:11841548; IDA (directly positively regulates MAP kinase activity) PMID:1411546; IDA PMID:1411546; IMP (part of MAPK cascade; part of ERBB signaling pathway) PMID:8702681; 3 more
- Map2k2 (mitogen-activated protein kinase kinase 2): enables, IDA PMID:8297798; IEA; IBA; ISO
- Map2k3 (mitogen-activated protein kinase kinase 3): enables, IMP PMID:10097111; IDA PMID:10202148; IDA PMID:8900184; IEA; 2 more
- Map2k4 (mitogen-activated protein kinase kinase 4): enables, IMP (part of MAPK cascade) PMID:10493750; IEA; IBA; ISO
- Map2k5 (mitogen-activated protein kinase kinase 5): enables, IDA (part of insulin-like growth factor receptor signaling pathway; directly positively regulates MAP kinase activity) PMID:19654213; IEA; IBA
- Map2k6 (mitogen-activated protein kinase kinase 6): enables, IMP (part of MAPK cascade; part of osteoblast differentiation; part of bone development; directly positively regulates MAP kinase activity) PMID:20551513; TAS; IEA; IBA; 1 more
- Map2k7 (mitogen-activated protein kinase kinase 7): enables, IEA; ISO
- Map3k1 (mitogen-activated protein kinase kinase kinase 1): enables, EXP PMID:9065412; EXP PMID:9078260
- Map3k7 (mitogen-activated protein kinase kinase kinase 7): enables, IDA PMID:12464436
- Pak3 (p21 (RAC1) activated kinase 3): enables, ISS; ISO
- Pbk (PDZ binding kinase): enables, IEA
- Sbk2 (SH3-binding domain kinase family, member 2): enables, IBA
